Peptide Hormone Receptor Binding (GO:0051428)
Homo sapiens, Enrichr library GO Molecular Function 2026

Set type: genes annotated to a Gene Ontology molecular function
Resource: http://www.geneontology.org/

Genes (13):
- CCK (cholecystokinin)
- GNRH2 (gonadotropin releasing hormone 2)
- PSMC5 (proteasome 26S subunit, ATPase 5)
- VIP (vasoactive intestinal peptide)
- UCN2 (urocortin 2)
- PTH (parathyroid hormone)
- PTHLH (parathyroid hormone like hormone)
- GNRH1 (gonadotropin releasing hormone 1)
- ADCYAP1 (adenylate cyclase activating polypeptide 1)
- UCN3 (urocortin 3)
- GHRH (growth hormone releasing hormone)
- GPHB5 (glycoprotein hormone subunit beta 5)
- GPHA2 (glycoprotein hormone subunit alpha 2)
